# NMUR1

Organism: Homo sapiens
Source: miEAA, miRTarBase mature

microRNAs (15):
- hsa-miR-1827
- hsa-miR-25-5p
- hsa-miR-3929
- hsa-miR-4478
- hsa-miR-4649-3p
- hsa-miR-4722-5p
- hsa-miR-485-5p
- hsa-miR-665
- hsa-miR-6746-5p
- hsa-miR-6771-5p
- hsa-miR-6808-5p
- hsa-miR-6884-5p
- hsa-miR-6893-5p
- hsa-miR-7160-5p
- hsa-miR-940
